Set: atherothrombosis
Species: Homo sapiens
Database: Harmonizome dataset GeneRIF Biological Term Annotations
Set type: biological term
Association: gene-biological term associations from literature-supported statements describing functions of genes
Measurement: association by literature curation

Genes (19):
- APOA1 (apolipoprotein A1)
- APOA2 (apolipoprotein A2)
- CCL2 (C-C motif chemokine ligand 2)
- CD163 (CD163 molecule)
- CD36 (CD36 molecule (CD36 blood group))
- CRP (C-reactive protein)
- F3 (coagulation factor III, tissue factor)
- FN1 (fibronectin 1)
- HGF (hepatocyte growth factor)
- LTB4R (leukotriene B4 receptor)
- LTB4R2 (leukotriene B4 receptor 2)
- OLR1 (oxidized low density lipoprotein receptor 1)
- P2RY12 (purinergic receptor P2Y12)
- PTGER2 (prostaglandin E receptor 2)
- PTGS2 (prostaglandin-endoperoxide synthase 2)
- RETN (resistin)
- SERPINE1 (serpin family E member 1)
- TNC (tenascin C)
- TNFSF12 (TNF superfamily member 12)
